intestine smooth muscle contraction
Canis lupus familiaris, Gene Ontology annotations

A process in which force is generated within smooth muscle tissue, resulting in a change in muscle geometry. This process occurs in the intestine. Force generation involves a chemo-mechanical energy conversion step that is carried out by the actin/myosin complex activity, which generates force through ATP hydrolysis. The intestine is the section of the alimentary canal from the stomach to the anal canal. It includes the large intestine and small intestine.

Identifier: GO:0014827
Parent terms: is a phasic smooth muscle contraction; is a gastro-intestinal system smooth muscle contraction
Child terms with annotated genes: small intestine smooth muscle contraction (1)
Aspect: biological process
Evidence codes: IBA biological aspect of ancestor; IEA electronic annotation

Genes annotated directly (2):
- HTR2B (5-hydroxytryptamine receptor 2B): involved in, IEA
- PTGER3 (prostaglandin E receptor 3): involved in, IBA; IEA

Further genes annotated to more specific terms (1):
SCN11A
